Compound: TCMDC-125814
Species: Homo sapiens
Database: DGIdb

Targets (6):
- FEN1 (flap structure-specific endonuclease 1): DTC
- GLP1R (glucagon like peptide 1 receptor): DTC
- GMNN (geminin DNA replication inhibitor): DTC
- MITF (melanocyte inducing transcription factor): DTC
- POLB (DNA polymerase beta): DTC
- SMAD3 (SMAD family member 3): DTC
